Organism: Mus musculus
Source: miEAA, GO Annotations indirect mature

microRNAs (7):
- mmu-miR-136-5p
- mmu-miR-3473d
- mmu-miR-466f-3p
- mmu-miR-467f
- mmu-miR-496a-3p
- mmu-miR-669f-3p
- mmu-miR-674-5p

microRNA set: benzodiazepine receptor binding (GO:0030156)
